# SET2

Organism: Homo sapiens
Source: Harmonizome dataset CCLE Cell Line Gene CNV Profiles
Set type: cell line
Association: gene-cell line associations by copy number variation of gene across cell lines
Measurement: copy number variation by microarray

Acute myeloid leukemia cell line. Human essential thrombocythemia cell line; established from the peripheral blood of a 71-year-old woman with essential thrombocythemia at megakaryoblastic leukemic transformation. (BRENDA Tissue and Enzyme Source Ontology, BTO_0004766)

High copy number (531):
DSCAM-AS1, VPS26C, RRP1B, TTC3, AIRE, RSPH1, CRYAA, UBASH3A, DSCAM, KRTAP12-4, UBE2G2, LRRC3-DT, WDR4, KRTAP12-2, DSCR9, ADARB1, RIPPLY3, KRTAP12-3, LOC284837, LOC642852, PIGP, GATD3, FTCD, MX1, MX2,
LINC00163, PICSAR, COL6A1, COL6A2, KRTAP12-1, PFKL, SETD4, TRPM6, CRYBB1, KRTAP10-4, KRTAP10-5, KRTAP10-8, SSR4P1, TSPEAR-AS2, LSS, C21orf58, MORC3, TRAPPC10, CFAP410, ABCG1, TRPM2, CHAF1B, CSTB, MCM3AP-AS1, LINC00479,
POFUT2, COL18A1-AS1, SPATC1L, TDRD10, PAXBP1, EPCIP-AS1, CBR3, CBR1, DSCAM-IT1, PCP4, PTTG1IP, LOC100129027, C2CD2, COL18A1-AS2, SIM2, ICOSLG, ZNF295-AS1, PDXK, DIP2A-IT1, PDE9A, U2AF1, MIR4760, KRTAP10-7, DNMT3L, KRTAP10-3,
KRTAP10-2, MIR3197, ZBTB21, CLDN14, DIP2A, RIPK4, SUMO3, TMPRSS3, LINC00323, TFF3, TFF2, PCNT, TFF1, MCM3AP, NDUFV3, CBS, SLC37A1, KRTAP10-1, PKNOX1, FAM3B, LINC00112, LINC00111, DOP1B, BACE2, KRTAP10-9,
PRDM15, PWP2, DYRK1A, LRRC3, KRTAP10-12, UMODL1-AS1, HLCS, YBEY, KRTAP10-10, KRTAP10-11, PLAC4, RRP1, S100B, TMPRSS2, ITGB2-AS1, ITGB2, GET1, PSMG1, HMGN1, SH3BGR, BRWD1-AS1, BRWD1, LCA5L, B3GALT5, B3GALT5-AS1,
LOC100133286, ETS2, UMODL1, LINC00114, DSCR8, DSCR4, DSCR10, KCNJ15, CLEC4G, CD209, CLEC4GP1, CLEC4M, FCER2, EVI5L, LYPLA2P2, FLJ22184, CTXN1, TIMM44, TGFBR3L, SNAPC2, CBR3-AS1, CCL25, ELAVL1, IGSF5, LINC01547,
KCNJ6, TSPEAR, KRTAP10-6, SLX9, AGPAT3, NCAM2, LINC00313, LINC00319, PET100, STXBP2, RETN, PCP2, TRAPPC5, MCEMP1, XAB2, SIK1, CAMSAP3, LRRC8E, MAP2K7, KLHL1, FBN3, STAM, PCBP3, PEX11G, LOC100128573,
SAXO5, ZNF358, MCOLN1, PNPLA6, GRTP1, LAMP1, CUL4A, DCUN1D2, ADPRHL1, SLC19A1, ADGRE5, MCF2L-AS1, TUBGCP3, PROZ, F10, F7, MBD3L2, MBD3L4, MBD3L3, MBD3L5, SPACA7, SOX1, MIR2681, MIR4705, ATP11AUN,
LOC113230, PRKACA, SAMD1, ITGBL1, LOC100507373, ASF1B, ADGRL1, PAXBP1-AS1, CFAP298, RGPD4-DT, METTL21C, TPP2, SYNJ1, COL18A1, TCP10L, PCID2, CYP2A7, ABHD13, LINC00310, ARHGEF18, ERG, ARGLU1-DT, EFNB2, ARGLU1, CERS4,
ZNF557, LINC01426, INSR, TEX29, MIR155, LINC00515, MIR155HG, LINC00158, GABPA, JAM2, ATP5PF, LINC00460, LOC339622, LINC00443, MIS18A, MRAP, EVA1C, SNORA80A, URB1-DT, URB1, KRTAP19-3, KRTAP19-2, KRTAP19-5, KRTAP19-1, KRTAP19-4,
KRTAP15-1, KRTAP13-3, KRTAP13-4, KRTAP13-1, KRTAP13-2, MIR4327, KRTAP23-1, KRTAP27-1, KRTAP26-1, KRTAP25-1, LINC00307, CLDN8, KRTAP24-1, GRIK1-AS1, KRTAP19-8, ZNF443, FGF14-AS2, FGF14-IT1, METTL21EP, ERCC5, BIVM-ERCC5, RLN3, IL27RA, PALM3, BIVM,
TEX30, LRTM3, POGLUT2, CLDN17, LINC01548, EPCIP, RFX1, DCAF15, PODNL1, CC2D1A, MIR181C, MIR23AHG, NANOS3, BRME1, MIR24-2, MIR27A, MIR23A, MIR181D, MRI1, C19orf53, YJU2B, ZSWIM4, OLIG1, OLIG2, MRPS6,
KRTAP21-3, KRTAP21-2, KRTAP20-4, KRTAP21-1, KRTAP6-3, KRTAP6-2, KRTAP20-1, KRTAP11-1, KRTAP22-1, KRTAP6-1, KRTAP22-2, KRTAP20-2, KRTAP19-7, KRTAP20-3, KRTAP19-6, KRTAP8-1, KRTAP7-1, LINC00113, MIR4759, ADAMTS5, LINC00314, ADAMTS1, LINC00161, ING1, SLC10A2,
DAOA, DAOA-AS1, MIR99A, MIRLET7C, LIG4, MARCHF2, ADAMTS10, HNRNPM, RAB11B, KANK3, ANGPTL4, MIR4999, RAB11B-AS1, LINC00343, RPS28, NDUFA7, LINC00159, ZNF699, ZNF559, ZNF177, ZNF559-ZNF177, OR7E24, OR7D4, ZNF266, OR7D2,
OR7G3, OR7G1, OR1M1, OR7G2, ZNF317, RUNX1-IT1, ARHGEF7, SCAF4, SOD1, CTSO, APP, MRPL39, DONSON, IL10RB-DT, IFNAR1, IFNAR2, IFNGR2, CRYZL1, SLC5A3, MIR548AS, ATP5PO, LINC00649, ANKRD10, PRECSIT, RNU6-53P,
ZNF414, PRAM1, MYO1F, ACTL9, MBD3L1, MUC16, ZNF558, MIR802, HEMK2, LINC00189, BACH1, MAP3K7CL, CCT8, USP16, LTN1, RWDD2B, DDX39A, GUCY1A1, LINC00317, LINC00320, SON, GART, TMEM50B, NAXD, DNAJC28,
CARS2, RUNX1, RAB20, TIAM1, MIR3680-1, MIR3680-2, MIR125B2, ITSN1, LINC00160, CYYR1, CACNA1A, CLIC6, D21S2088E, TNFSF13B, COL4A2-AS1, GRID2, OR2Z1, COL4A2, LINC01549, GRIK1-AS2, GRIK1, LINC01098, ZNF560, LINC00308, MYO16-AS1,
IRS2, WWOX, SMIM11, KCNE2, RCAN1, BTG3, CXADR, HSF2BP, LIPI, HSPA13, ABCC13, COL4A1, ZNF426, NALF1, SAMSN1-AS1, SAMSN1, LOC388813, MYO16, ERBB4, KCNE1, CD320, MIR99AHG, FGF14, IL10RB, NRIP1,
RBM11, CD36, PIK3CA, DMRT2, TEC, DMRT3, MCF2L, DMRT1, OR7E156P, HUNK, UHRF2, IL33, AMY2B, PTEN, PCDH9, PRMT2, INSL4, RLN1, PATJ, TPD52L3, RANBP6, MIR4665, KCNV2, PUM3, MLANA,
ERMP1, BRD10, GLDC, CD274, PLGRKT, VLDLR, VLDLR-AS1, PDCD1LG2, SLC6A10P, AK3, RCL1, MIR101-2, CDC37L1, PLPP6, SPATA6L, ASCC3, DMAC1, KIAA1217, GLIS3-AS1, RIC1, SMARCA2, RLN2, SLC1A1, AQP7, WNK1,
KDM4C, RFX3, GLIS3, FOXD4, NFX1, ZNG1A, AQP3, DOCK8-AS1, TP53TG3D, ZNF804A, CHMP5, TRDN, PXDNL, BAG1, SPINK4, CCSER1, B4GALT1, DNAJA1, APTX, MIR1233-2, MIR1233-1, MIR1181, CDC37, GOLGA8A, SMU1,
TMEM215, LINC00971, TYK2, OR51A2, OR4N4, PDE4A

Low copy number (2080):
APCDD1L-DT, CPN2, RUSC2, RELN, CCL14, WDR5, EME2, KCNC2, CNBD2, FUT4, COL22A1, MAPK8IP3, NR4A1, UMAD1, STEAP3, MRPS34, SH3RF2, NME3, ZNF282, HRH2, OR2Y1, CCL15-CCL14, LDC1P, TNFSF8, AKNA,
KRT84, MIR4786, PANK4, ANKRD13B, GALNT10, ARHGEF28, SUN5, STARD13, GPR39, CDHR3, PRKCD, CYP2E1, NDST1, RPL13AP3, LOC100288123, MIR1909, REXO1, LRRC32, LBH, VIPR2, C9orf152, CUX1, SAXO1, TSPAN17, UNC5A,
HK3, NFASC, BHLHA15, SLC1A7, ADCY5, LOC100129534, EDA2R, MATN2, INSC, ENDOD1, KRT75, SHB, MCC, SEMA5B, DDR2, PRKAG2, SLC45A2, DLGAP4, ATP8B3, ABLIM2, DGKG, AXDND1, SLC7A1, PTPRN2, ICAM3,
PCDH1, LOC729080, KIR3DL3, TMEM268, ATP6V1G1, LMTK2, HPCAL4, ANXA11, MIR455, NDFIP1, SPRY4, GNPDA1, RNF14, DOCK4, TYRP1, ADAM12, CPXM2, MORN1, CDH11, PSORS1C1, PSORS1C2, KCNIP1, LRP10, CYB5D2, RPS9,
LDB2, SPRYD3, SPOCK2, SYK, APBA2, SMIM35, ATP12A, MIR4638, TRIM41, NPTX2, CC2D2B, ENTPD1-AS1, IK, TAF7, PCDHB2, PCDHB4, SLC25A2, FCHSD1, HDAC3, LOC100505658, RELL2, ARAP3, DND1, MIR3655, WDR55,
NDUFA2, CD14, TMCO6, PCDHGB8P, PCDHB17P, PCDHB1, PCDHB5, EIF4EBP3, APBB3, SLC35A4, PCDHB6, SRA1, PCDHB18P, PCDHB19P, PCDHB14, PCDHB15, HARS1, HARS2, ZMAT2, VTRNA1-3, VTRNA1-1, SLC4A9, HBEGF, FCGR2B, LTBP2,
NSUN6, ACER1, ALKBH7, CLPP, PSPN, ACSBG2, MLLT1, RBM22, MYOZ3, SH2D3A, GPR108, TRIP10, GTF2F1, MIR3940, KHSRP, SH3TC2, ABCB11, PCDH12, SMIM3, CD74, TCOF1, RPS14, ARSI, CAMK2A, CES1P2,
WDR82, COL27A1, PAOX, GABBR2, MBOAT1, PDZD2, KCNQ1, CEP85L, FAAHP1, RGS10, SYNDIG1, CDX1, TEK, HAND1, SAP30L, MIR3141, ZNF407, CDC23, KIF20A, REEP2, WNT8A, FAM53C, ETF1, SNORD63, HSPA9,
IGIP, PURA, SNORA74A, SNHG4, ECSCR, OR2V1, TRIM7, ARHGAP26-AS1, TRIM52, PCDHB3, PCDHB7, CYRIB, PCDHAC1, PCDHA12, PCDHA13, PCDHAC2, VTRNA1-2, PCDHB8, PCDHB16, ANKHD1-EIF4EBP3, ANKHD1, IRGM, ZNF300, GPX3, MIR153-2,
ZNF300P1, MZB1, SLC23A1, PROB1, SPATA24, FLJ25758, IL17B, MIR143, MIR145, AFAP1L1, PDE6A, TIGD6, SLC26A2, HMGXB3, NDUFA11, VMAC, CAPS, KCNB2, MFAP3, TNFSF14, C3, TNFSF15, LOC100505478, DCTN4, SYNPO,
SLC25A23, TUBB4A, SLC25A41, VAV1, DENND1C, CRB3, TRPC2, NRTN, PRR22, CATSPERD, MICOS13, ADRB2, RPL36, HSD11B1L, LONP1, DELE1, ZNRF4, SAFB2, COL23A1, KIAA1614, CKMT2, CHRNA7, SPANXA2-OT1, CKMT2-AS1, C10orf105,
TENM4, PASK, SLC6A7, SPATA13, CNOT8, ERC2, EGR1, GFRA3, CDC25C, BRD8, NME5, CYSTM1, KDM3B, STING1, LOC100128568, RANBP3, RFX2, SDF2L1, CCDC69, GM2A, SLC36A2, TNIP1, DIAPH1, NDE1, MYH11,
PCDHB13, PCDHB12, PCDHB11, PFDN1, CNTNAP5, DNAJC18, CBY3, SPATA31J1, LSM11, DNAAF5, THG1L, CLINT1, C5orf52, PCYOX1L, CSNK1A1, HAVCR1, GRPEL2, ARHGEF37, HAVCR2, TIMD4, GARIN3, MED7, HAR1A, HAR1B, FAM114A2,
TNFSF9, CD70, PPP1R2B, WHRN, C5orf46, DPP9, SPINK14, SPINK7, SPINK6, SCGB3A2, DPP9-AS1, FBXO38, HTR4, LRG1, PLIN4, NIBAN1, TINCR, TIPE1, MYDGF, FAM13B, MYOT, PKD2L2, NPY6RP, HNRNPA0, DUS3L,
MIR3912, CROCC, CD300C, LAPTM5, CCHCR1, GEMIN5, KIF4B, MRPL22, MIR378E, YDJC, FAXDC2, PCDHB9, PCDHB10, TMIGD2, SHD, FSD1, MPND, STAP2, C5orf58, SLC25A1, NR3C1, EBI3, MIR4747, UHRF1, ANKRD24,
SIRT6, CREB3L3, CXXC5, CLRN1-AS1, ORM1, MAPK9, TBC1D9B, SCGB3A1, LTC4S, MIR1229, MGAT4B, MAML1, CANX, CNOT6, PTPRS, MATR3, OR2V2, LINC01366, ATOX1, MIR340, SLC36A1, PAIP2, CETN2, INSL6, SPDL1,
LINC00574, PLIN3, TICAM1, MIR7-3, MIR7-3HG, RUFY1, SH3GL1, NIPAL4, ADGRE4P, SOX30, MIR4746, FNDC9, IRAK2, SEMA6B, SPINK1, KLHL3, MIR874, FGF18, NPM1, HNRNPH1, JAKMIP2, SLIT3, SDC1, PPP2R2B, GRIN2B,
MTARC2, FUT6, HTR2C, PPP2R2B-IT1, YJU2, NRG2, KLF4, AMBP, KIF12, LRRC37A5P, GNG10, UGCG, MIR4668, SHOC1, SUSD1, SQSTM1, MRNIP, FLT4, SPARC, G3BP1, RNF130, MAGEA3, ZNF454, ZNF879, ZNF354C,
KCNMB1, GPHB5, ARRDC5, RNF145, LOC285629, UBLCP1, FOXI1, SORCS2, CHAF1A, CARMN, ITK, PPARGC1B, CSF1R, PDGFRB, PRKCH, MIR4798, LOC100506585, MIR5197, SNORD96A, SPINK9, ZBED8, SLU7, MIR3142, PTTG1, C1QTNF2,
PLIN5, MIR146A, ADRA1B, FABP6, STK32A, SAFB, TLX3, JAKMIP2-AS1, PLEKHA6, HMHB1, FLNA, RANBP17, FUT3, DUSP1, RPL26L1, LOC100268168, MIR5692A1, RMDN2, CYFIP2, ASNS, MGC72080, RAD23B, SLC46A2, POLE3, ALAD,
HDHD3, BSPRY, CCL13, C9orf43, CCL1, BRI3, OR2K2, CLTCL1, FUT5, MAGEA12, AACSP1, PCDHGC3, PCDHGC4, PCDHGC5, SMOC2, LOC285626, HDGFL2, YIPF5, IL12B, MIR4274, LOC100506388, CCNJL, NKX2-5, TTC1, CREBRF,
SNORA74B, KCTD16, PDK4, PON2, ASB4, GABRP, BOD1, MAP2K2, CALHM2, KANK4, CCDC116, CDH23, BAIAP2L1, GRXCR2, FKBP15, SLC31A2, PRPF4, CDC26, RNF183, ST3GAL1, LRRTM2, SEM1, MIR591, DLX5, DLX6,
DLX6-AS1, SDHAF3, UBE2D2, RGS3, WDR31, TECPR1, GFPT2, CACTIN-AS1, TBXA2R, GIPC3, TXN, TXNDC8, MIR637, DAPK3, CLK4, ZNF354A, ZNF354B, ZFP2, ZNF804B, CREB3, TLN1, TPM2, CA9, MSMP, GBA2,
NPR2, RGP1, SPAG8, FAM221B, HINT2, CCDC107, SIT1, RMRP, ARHGEF39, TESK1, MIR4667, CD72, HRCT1, SPAAR, OR13J1, TMEM8B, CACTIN, TJP3, CIMIP2B, GABRA6, OR2S2, APBA3, MATK, MRPL54, RAX2,
NMRK2, PIP5K1C, MIR585, FBXW11, DOHH, MFSD12, TEKTIP1, HMG20B, NMUR2, PCSK6, DCANP1, TIFAB, MACROH2A1, LINC02900, CXCL14, ATP6V0E1, SMAD5-AS1, LOC389332, VTRNA2-1, SMAD5, MIR4634, SFXN1, DRD1, SNORD95, LINC00847,
HEIH, MGAT1, ZFP62, SPINK5, BNIP1, TXLNB, PWWP2A, PON3, MSANTD3-TMEFF1, TMEFF1, CAVIN4, GNA15, S1PR4, NCLN, FRRS1L, ACTL7B, ACTL7A, MIR32, TMEM245, ABITRAM, MIR2278, PDCD11, ADGRD1, LOC285593, STC2,
DPYSL3, MIR3074, MIR24-1, MIR27B, MIR23B, EYA2, DGAT2L6, SAP30L-AS1, DHX38, TSNAX-DISC1, DISC1, BTNL9, OCM2, TLE6, ERGIC1, PRELID2, LCP2, ARHGAP26, FAM225A, SLC31A1, ZFP37, NEURL1B, LOC100506136, TAC1, LOC285627,
INIP, TRAK1, SMIM24, NUDCD2, CCNG1, CSAG1, RARS1, FBLL1, MIR103A1, MIR103B1, PANK3, GRM6, GABRB2, ATCAY, ADAMTS2, FZR1, ZFR2, MSX2, FAM151B, MTRNR2L2, DHFR, CCDC180, SLC35D2, CDHR2, GPRIN1,
RNF44, SNCB, MIR4281, LOC100507387, LARP1, CAMLG, SEC24A, C5orf24, DDX46, XPA, NCBP1, ANP32B, HEMGN, TRMO, FOXE1, PITX1, CRHBP, AGGF1, ZBED3, SNORA47, S100Z, ADAM19, F2R, NCRUPAR, SLC25A48,
IL9, LECT2, TGFBI, ARL10, KIAA1191, HIGD2A, NOP16, GRIA1, OTP, RACK1, XTBD1, NEUROG1, SPINK13, SAR1B, CELF5, PLEKHJ1, MIR1227, AMH, MIR4321, TLE5, MSANTD3, STX17-AS1, SGCD, OXR1, ELP1,
FANCC, LRP5L, ZNF556, ZNF554, ZNF555, ZNF57, ZNF77, ABLIM3, ZBTB7A, NHP2, RMND5B, GMCL2, N4BP3, FAM153CP, PROP1, BTF3, UTP15, ANKRA2, TMEM174, FOXD1, EFCAB9, UBTD2, SH3PXD2B, SIL1, MUSK,
ANKRD34B, SNX30, ZNF618, LMNB2, TIMM13, SPPL2B, LSM7, GADD45B, AFAP1-AS1, SGTA, SLC39A3, DIRAS1, OAZ1, JSRP1, PEAK3, LINGO3, ECPAS, GLRA1, NANS, TRIM14, F2RL2, HMMR, SNORD37, EEF2, MIR218-2,
ZNF483, PTGR1, PCDHGA8, PCDHGA2, PCDHGA3, PCDHGA1, PCDHGA6, PCDHGA7, PCDHGA4, PCDHGA5, PCDHGB2, PCDHGB1, PCDHGB7, PCDHGB6, PCDHGB5, PCDHGB4, PCDHGA11, PCDHGA12, PCDHGB3, PCDHGA10, PCDHGA9, CMYA5, LOC441455, ZNF367, HABP4,
PRXL2C, ZNF510, ZNF782, LOC100132781, BHMT, BHMT2, DMGDH, MIR5003, TENT2, JMY, POU4F3, LOC644936, SPZ1, CTSV, GAS2L1P2, LOC158434, SUGT1P4-STRA6LP-CCDC180, LOC100499484, HSD17B3, HDAC4, FAF2, CLTB, CATSPER3, MIR4461, TXNDC15,
PCBD2, UBXN6, TDRD7, TMOD1, LOC340074, FLJ16171, SIMC1, WDR41, MIR3661, LINC00474, UBE2B, SKP1, TEX10, TCF7, CDKL3, GUSBP15, KEAP1, THOP1, SF3A2, CTNNAL1, TMEM171, MIR4804, PTPN3, FAM193B, TMED9,
B4GALT7, PDLIM7, DDX41, DOK3, PFN3, F12, PRR7, DBN1, MTMR7, MIR4803, MAMLD1, FBP1, FBP2, REXO6P, INSIG1, ALOX5AP, CNPY1, CCIN, SHH, MAT2B, PIAS4, GNE, PAXIP1-DT, HTR5A-AS1, GRK6,
PRR7-AS1, ATP10B, RECK, MIRLET7F1, MIRLET7A1, MIRLET7D, SLC71A2, LINC02603, NUTM2F, MIR4291, BARX1, SLC25A13, PTPDC1, SP140L, TMPRSS9, HSDL2, DNAJC25, DNAJC25-GNG10, CPLX2, SLC36A3, DOT1L, GABRA1, CTBP2, SNORA70C, TRIM32,
CDC14B, PPP1R9A, EIF4E1B, NINJ1, FAM120AOS, CARMIL1, ZFYVE16, TCERG1, GPR151, THBS4, MSH3, LARS1, FAM225B, LINC00092, RBM27, ANKRD19P, BICD2, SNORA84, MIR3651, LOC100128361, LINC00475, FGD3, NOL8, TLR4, OGN,
LOC643201, TSTD2, ZBED3-AS1, MAP1B, KDM4B, TRPC7, TBCA, SCAMP1, TBC1D2, SH2B2, STX17, ALG2, SEC61B, ANKS6, GALNT12, NR4A3, FGF1, TNPO1, SLC34A1, FGFR4, PTCD2, MRPS27, EN2, IZUMO4, RASGEF1C,
AFAP1, PAXIP1, PAXIP1-AS2, LOC285889, RNF38, LOC100289561, MIR4285, SPDYE6, CLTA, RNF32, RNF32-DT, SNX25, ANKRD36, HIRA, HTR5A, LINC00244, PSAPL1, GABRG2, LOC100132077, ZNF169, HNRNPAB, PHYKPL, MNX1, MNX1-AS1, CPEB4,
MIR5707, F2RL1, TRIM11, SLC71A3P, FAM120A2P, OMD, RASGRF2, MTX3, LOC158435, LOC100128076, IPPK, ASPN, SUSD3, FBXL21P, ADGRE1, NDUFB2, NDUFB2-AS1, ADCK2, JADE2, CD300LD-AS1, CD300LD, PPP2CA, ENC1, GCNT4, HEXB,
AP3D1, WWC1, ERP44, KDM7A-DT, TGFBR1, MKRN1, KDM7A, MIR595, FCHO2, MXD3, PRELID1, RAB24, LMAN2, RGS14, LOC202181, ZNF346, EBF1, LMBR1, MOB3A, UIMC1, ADAT3, SCAMP4, LPAR1, MELK, ZNF883,
UBE3C, ANXA6, PMCHL2, NSG2, C5orf47, MAGEA6, LINC01002, AOPEP, NOM1, FAM120A, WNK2, HOMER1, PHF2, ZNF484, CARTPT, MRPS33, GADD45G, DENND2A, LHFPL2, C5orf15, GFM2, NSA2, CTSL, LOC286238, MIR4289,
S1PR3, SPDYE3, GTF2H2B, SMA4, SERF1A, SERF1B, PRSS37, SSPOP, KRABD3, ZNF467, SMN2, SMN1, GLIS1, CTSL3P, SLC37A3, MIR548AJ2, MKNK2, CSNK1G2-AS1, BTBD2, MIR4540, MIR4475, CORO2A, CNN2, CLEC2L, KLRG2,
FMC1, LOC100129148, LUC7L2, FMC1-LUC7L2, MIR4468, IFT56, ZC3HAV1L, TMEM213, ZC3HAV1, TRIM24, ERCC6L2-AS1, AKR1D1, RP1L1, ZNF783, ZNF212, ZNF746, ZNF777, DNAJB6, SSBP1, WEE2, DENND11, WEE2-AS1, MIR4290, GAMT, PODXL,
DAZAP1, RPS15, CKS2, MIR3153, UFSP1, SRRT, TRIP6, EPHB4, SLC12A9, TFR2, PCOLCE, MOSPD3, ACTL6B, PCSK4, REEP6, PMS2P1, ADAMTSL5, SPACDR, MEPCE, PPP1R35, TSC22D4, NYAP1, ZCWPW1, GNB2, GIGYF1,
POP7, PILRA, PILRB, EPO, ZCCHC9, C19orf25, APC2, MBD3, MEX3D, TLE2, INVS, THOC3, PLAC8L1, NFIL3, MIR4670, SPTLC1, PTBP3, LOC100129316, SPATA31C2, HNRNPK, QNG1, MIR7-1, SLC28A3, DYNC1I1, EFNA2,
CDK20, FAM174C, OR9A4, CLEC5A, VDAC1, FAM169A, NFIC, GNA11, ESYT2, R3HDM4, OR6B1, OR2F1, OR2F2, TAS2R4, TAS2R5, TAS2R3, LINC01501, POLK, POC5, HMGCR, MCCC2, LOC100507346, PNMA3, TNC, KIAA1958,
CSNK1G2, ORAI2, MISP, PALM, MIR4745, AZU1, PTBP1, MIR3187, PLPPR3, ABHD17A, KLF16, ARHGAP45, ABCA7, MIR4473, CTSLP8, GLIPR2, GRIN3B, TMEM259, WDR18, KIAA1549, SVOPL, SPATA31E1, LOC392364, INSYN2B, ST7-AS1,
ST7-OT4, LOC155060, ST7-OT3, WNT2, ASZ1, LINC00689, AGK, LOC286370, MIR490, CAPZA2, RPS23, NDUFS7, ANKRD7, PNMA5, MUM1, VGF, AP1S1, NAT16, SERPINE1, MIR4653, PLOD3, FIS1, ZNHIT1, MOGAT3, CLDN15,
OR2A5, MUC12, TRIM56, ACHE, CFD, ELANE, PRTN3, SECISBP2, MED16, PLK5, SAP25, LRCH4, PCOLCE-AS1, FBXO24, UQCR11, IKBKB, CRSP8P, ERCC6L2, ROR2, MIR3910-1, MIR3910-2, AUH, ECM2, PRKRIP1, LOC100630923,
MTPN, LUZP6, RMI1, GKAP1, ATP5F1D, MIDN, CD300E, TAS2R38, CIRBP-AS1, LINC01000, NXNL2, DYNC2I1, OR2T35, RAB19, ZNF767P, AP3B1, ZNF366, CHAT, POLRMT, HCN2, RNF126, FGF22, BSG, FAM131B, ZYX,
TMEM139, CASP2, GSTK1, CLCN1, TAS2R40, SOFU1, KEL, TRPV5, EPHB6, UBN2, OR6V1, OR6W1P, OR9A2, POLR2E, BDP1, ATP6V0A4, UBQLN1, IDNK, LOC100130880, CREB3L2, CTNNA1, MOXD2P, MUC17, ST7-AS2, CFTR,
OR2A25, OR2A2, OR2A12, OR2A14, TRMT9B, CTTNBP2, NSDHL, ATP6AP1L, ENTREP2, LDLR, OBSCN, AKR1B1, AGFG2, MYL10, SCARNA18, MIR3977, KIF27, FAM180A, UNQ6494, KGD4, CDK7, CCDC125, CENPH, TAF9, CCNB1,
CIRBP, FLJ40288, MIR548F3, OR13D1, LOC286367, OR13C9, LRRC19, DIRAS2, TAS2R41, TAS2R60, EPHA1, GZMM, CDC34, TPGS1, CIMAP1D, MADCAM1, HYAL6P, HYAL4, LMOD2, ASB15, NDUFA5, TAS2R16, GPX4, TRPV6, LRRC61,
ZBED10P, LOC728743, RARRES2, REPIN1, LINC00996, ZNF775, TMEM229A, SPAM1, KISS1R, GIMAP8, GIMAP7, SLC30A5, GIMAP4, GIMAP2, GIMAP5, GIMAP1, GIMAP1-GIMAP5, GIMAP6, HIPK2, ACOT12, IL3, LOC93432, PDLIM4, MIR3936, SLC22A4,
CENPP, OR4F17, HNMT, KCNH2, MIR4460, ABCB8, ASIC3, CYREN, TMEM140, BPGM, CALD1, HSPA4, ZCCHC10, SOWAHA, UQCRQ, GDF9, SHROOM1, LEAP2, TMEM176A, TMEM176B, AKR1B10, AKR1B15, GRHPR, TMEM167A, SERINC5,
LOC441454, WDR91, STRA8, P4HA2, SHC3, TTC4, STMP1, CSF2, TMUB1, PTN, GBX1, ASB10, PRSS58, SEMA4D, CBARP, MARVELD2, PARP12, RAD17, CAV2, CAV1, EBLN3P, SPIN1, FAM95C, RBM33, FEZF1,
FEZF1-AS1, USP17L30, USP17L21, USP17L28, USP17L22, USP17L20, USP17L5, USP17L29, USP17L26, USP17L27, USP17L24, USP17L25, USP17L19, USP17L17, USP17L15, USP17L13, USP17L12, USP17L11, USP17L10, USP17L18, USP17L9P, USP17L6P, MIR4476, NIPSNAP3A, NIPSNAP3B,
WNT16, TFDP1, NSD1, MIR3907, CRYGN, WDR86-AS1, PRSS57, MIR548I2, RHEB, PRKAG2-AS1, C2CD4C, WASL, IQUB, WDR86, MIR671, ABCF2, SMARCD3, CHPF2, ACTR3C, SVEP1, LINC01003, FABP5P3, IL4, CCNI2, IL13,
SEPTIN8, ARID3A, RASEF, FASTK, NOBOX, MIR1289-2, MIR3936HG, KLHDC10, CPA2, SSMEM1, TMEM209, RNA5SP244, MIR183, MIR182, MIR96, UBE2H, NRF1, KCP, LOC100130705, ATP6V1F, GARIN1A, SMKR1, IRF5, CALU, OPN1SW,
CCDC136, CPA1, MIR335, MEST, CEP41, MESTIT1, ROBO1, CPA5, TSGA13, COPG2, LOC154872, MIR29A, MIR29B1, ARHGEF34P, OR2A7, SLC35B4, MIR4633, ISOC1, AGBL3, AOC1, AFF4, KLF14, PTPRT, TAL2, TES,
GABRB1, MROH7-TTC4, SLC13A4, LOC286359, ALDH1B1, IGFBPL1, TBXAS1, ANKRD31, ACSL6, DRD5, MIR3138, FAM201A, LOC650293, HMX1, RNF148, RNF133, ING3, CPED1, SLC13A1, PLAA, TSPAN12, IFT74, SLC25A37, CD180, CLCN4,
MYOM2, FSTL3, XRCC2, MIR876, NUB1, IL5, KIF3A, RAD50, ISCA1, ZC3HC1, HILPDA, HTRA3, TRMT44, ACTR3B, MINAR2, DCAF12, CPA4, CDO1, ATG12, CDH10, SLC27A6, ZBTB5, TCF3, TOMM5, ATP8B5P,
PDE8B, FKTN, MECOM, ARMC10, BRAF, AGAP3, TRMT10B, EXOSC3, TSPAN33, SMO, TMED7, TICAM2, TMED7-TICAM2, TUT7, LOC407835, TPI1P2, TNPO3, NCAPG2, WDR1, XRCC4, EPB41L4B, CAAP1, SUGT1P1, ANKRD18B, CERT1,
PPP3R2, RNF20, PALM2AKAP2, GALNT11, ANXA2P2, PTENP1, PRSS3, PLPP2, UNC5C, MIR873, RBM28, IMPDH1, PRRT4, MGC27345, IRF1, ATP6V0E2, PTPRZ1, MIR4474, SLC4A2, ESM1, GZMA, GZMK, SREK1IP1, NAA35, SHISAL2B,
TMEM38B, SLC22A5, LEP, ACOX3, GCC1, FSCN3, PAX4, ARF5, POLR1E, POT1, UBAP1, GPR37, MYORG, SPMIP6, LRRC4, NUDT2, MDFIC, ARL14EPL, CDK5, SND1-IT1, MCIDAS, CCNO, MIR449C, MIR449B, MIR449A,
GPX8, DHX29, SPATA31F2P, DNAJB5, FBXO10, FANCG, ATOSB, VCP, STOML2, PIGO, FSD1L, HAPLN1, IARS1, SPATA31G1, RNF138P1, GAS1, LOC100506834, SPATA31F1, CCL21, SLC44A1, CCL19, CCL27, IL11RA, ANKRD18A, NAPEPLD,
RPL19P12, CNTFR-AS1, OR13C4, OR13F1, PHF24, IFNK, C9orf72, FEM1C, CCDC112, SPATA31D5P, SPATA31D4, STRIP2, ZNF862, NLN, NTRK2, AASS, MLLT3, DGKI, CCDC71L, CENPK, PPWD1, EQTN, MOB3B, PGAP4, PGGT1B,
TRIM36, GRAMD2B, NOL6, TRAPPC13, TRIM23, CARD19, FNIP1, HINT1, LYRM7, AHCYL2, TLE1, RGS7BP, SPMAP2, C9orf40, CARNMT1, ATG9B, SNORD121A, LOC100303749, AP3S1, DELEC1, ATP6V0E2-AS1, SMIM30, GPR85, TMEM168, MIR5090,
MIR4467, ALKBH4, LRWD1, POLR2J, DOCK2, LSMEM1, GOLM1, TSSK1B, YTHDC2, DIMT1, MIR129-1, MIR593, ZNF800, LRRC17, ENHO, KIF24, DNAI1, METTL2B, FAM219A, GRIN3A, MTREX, LVRN, MIR5687, LINC00992, SNCAIP-AS3,
ZNF786, ZNF425, CDC20B, ZNF398, HSPB3, SNX18, RPP25L, UNC13B, HTR1A, TACC3, TMEM129, SLBP, FAM53A, ARHGEF5, LOC494127, LINC02872, SYPL1, LINC01004, LHFPL3-AS2, PTCH1, GALT, SIGMAR1, SLC26A5, PMPCB, PSMC2,
GUCA1C, SNCAIP, SPOCK1, OR13C3, OR13C8, TAS2R39, SPATA31D3, SPATA31D1, ZNF462, NICOL1, ASPNAT, MIR3666, GPR78, ORM2, ASTN2-AS1, FLNC, NBPF22P, NECAB2, CTAGE6, IL1RN, CNOT4, BAAT, ZNF189, MRPL50, ALDOB,
UCHL1, LHFPL3-AS1, PHAX, ALDH7A1, SGTB, LOC100505841, CADPS2, NSUN7, ST7, SMC2, ONECUT3, ATP5ME, MYL5, SLC49A3, RNF212, TMED11P, DCAF4L1, SLC30A9, DNAJC2, FAT2, IFRD1, LOC100130872, CRIPAK, SPON2, LOC389765,
SHISA3, KIF2A, MIR592, RPH3AL, PDS5A, LOC401127, LOX, SRFBP1, MIR583, FAM170A, LIAS, UGDH, KMT2E-AS1, SLC75A1, EFCAB10, RINT1, SH3BP2, C7orf33, CEP120, IL31RA, PLPP1, PHOX2B, DDX4, EDIL3, PIP,
LOC100129917, GAPT, PLK2, CHRNA9, CPZ, MIR943, NAMPT, CHRM2, SNORD138, COX7C, FLJ36777, MIR4802, GRPEL1, TADA2B, LOC100129931, CFAP184, C5orf63, PRRC1, MRFAP1L1, BLOC1S4, LOC93622, S100P, MRFAP1, KIAA0232, CCNH,
ADAMTS19, TPK1, SSBP2, MIR4454, PCGF3, PAPPA, SPMIP10, ZNF474, ZNF141, MIER2, LOC100133461, CARINH, NMRK1, UBE2R2, DCTN3, ARID3C, JAKMIP1, PCSK1, WFS1, MIR491, ERBIN, TMEM33, LOC349160, CHCHD3, LINC01554,
GPR150, SPATA9, RFESD, GLRX, ARSK, RHOBTB3, MIR4280, LRRC70, FBXL13, ZNF876P, WDR19, MIR378D1, RPL9, KMT2E, LSM8, RFC1, SNX2, NOP14-AS1, NOP14, PDIA4, ANKRD55, PPIC, PRDM6, SEMA6A, RNF180,
FRMPD1, IL6ST, BEND4, LOC440173, GUF1, YIPF7, SLC25A51, TMEM161B-DT, NUP205, LOC344967, GALNTL5, NELFA, SCARNA22, CTXN3, SLC12A2-DT, MAN2B2, ORC5, PTTG2, LINC00955, DUS4L, PRKAR2B, HBP1, SFTPD, LRGUK, STK10,
MARCHF3, LETM1, ZNF732, ABCA11P, PXMP2, MXD4, HAUS3, MIR4800, LOC285484, IFNA7, IFNA10, EPB41L4A-AS2, PDE6B, UVSSA, ZNF721, PIP4K2A, LIX1, KLF3-AS1, MAEA, C9orf153, FSTL4, CTBP1-DT, ABCA1, HTT-AS, RGMB,
RGMB-AS1, DLD, CBLL1, KMT2C, SLC12A2, FBN2, FTMT, SLC26A4-AS1, KLHL5, LINC-PINT, KLB, ADD1, MIER3, ATXN7L1, ZCCHC7, PPP1R3A, HGFAC, CSNK1G3, SETD9, FGFR3, SLC25A46, MIR9-2, GNPDA2, MIR9-2HG, ERAP1,
TLE4, CNTFR, ADRA2C, DCAF10, LRPAP1, POLN, RHOH, KCNN2, SMIM14, TBC1D14, UGDH-AS1, MIR4801, PGM2, CYLC2, FAM3C, SMIM15, PIK3CG, BCAP29, EPB41L4A-AS1, SNORA13, RGS12, FOXP2, TNIP2, KCND2, SKIC3,
UBAP2, LNPEP, TLR6, MIR574, FAM114A1, SREK1, LINC02903, RELL1, PIGG, LOC100289230, KLF3, RIOK2, GRK4, TLR10, AGTPBP1, FAM81B, DPY19L2P2, SH3TC1, MIR3660, CRMP1, SND1, SLC38A8, STK11, SBNO2, DNAJB9,
THAP5, DOK7, DTWD2, SLC38A9, GIN1
